lens morphogenesis in camera-type eye (GO:0002089)
Homo sapiens, miEAA, GO Annotations indirect mature

microRNAs (265):
hsa-let-7b-5p, hsa-let-7e-5p, hsa-miR-106b-5p, hsa-miR-1205, hsa-miR-1207-5p, hsa-miR-1227-5p, hsa-miR-122b-3p, hsa-miR-1245b-3p, hsa-miR-1252-3p, hsa-miR-125a-3p, hsa-miR-127-3p, hsa-miR-1271-3p, hsa-miR-128-1-5p, hsa-miR-128-2-5p, hsa-miR-128-3p, hsa-miR-1301-5p, hsa-miR-133b, hsa-miR-136-3p, hsa-miR-140-3p, hsa-miR-145-5p, hsa-miR-148b-3p, hsa-miR-149-5p, hsa-miR-155-5p, hsa-miR-1587, hsa-miR-15a-5p,
hsa-miR-15b-5p, hsa-miR-16-5p, hsa-miR-17-5p, hsa-miR-181b-2-3p, hsa-miR-181b-3p, hsa-miR-185-3p, hsa-miR-1908-5p, hsa-miR-1909-3p, hsa-miR-1910-3p, hsa-miR-194-3p, hsa-miR-195-5p, hsa-miR-196a-5p, hsa-miR-197-3p, hsa-miR-1972, hsa-miR-203b-3p, hsa-miR-20a-5p, hsa-miR-20b-5p, hsa-miR-21-3p, hsa-miR-2110, hsa-miR-212-3p, hsa-miR-218-5p, hsa-miR-221-3p, hsa-miR-23a-5p, hsa-miR-23b-5p, hsa-miR-2467-3p,
hsa-miR-25-3p, hsa-miR-25-5p, hsa-miR-2682-5p, hsa-miR-26b-5p, hsa-miR-296-3p, hsa-miR-3119, hsa-miR-3136-5p, hsa-miR-3138, hsa-miR-3147, hsa-miR-3148, hsa-miR-3151-5p, hsa-miR-3154, hsa-miR-3180, hsa-miR-3180-3p, hsa-miR-3183, hsa-miR-3186-3p, hsa-miR-3187-3p, hsa-miR-3196, hsa-miR-32-5p, hsa-miR-320e, hsa-miR-339-5p, hsa-miR-340-5p, hsa-miR-342-5p, hsa-miR-34a-5p, hsa-miR-34b-5p,
hsa-miR-34c-5p, hsa-miR-3620-5p, hsa-miR-363-3p, hsa-miR-3662, hsa-miR-367-3p, hsa-miR-3670, hsa-miR-3678-3p, hsa-miR-3680-3p, hsa-miR-3689d, hsa-miR-369-3p, hsa-miR-371a-5p, hsa-miR-371b-5p, hsa-miR-372-5p, hsa-miR-373-5p, hsa-miR-374a-5p, hsa-miR-374b-3p, hsa-miR-374c-5p, hsa-miR-376a-5p, hsa-miR-3942-3p, hsa-miR-3973, hsa-miR-424-5p, hsa-miR-4255, hsa-miR-4260, hsa-miR-4265, hsa-miR-4270,
hsa-miR-4271, hsa-miR-4277, hsa-miR-4282, hsa-miR-4283, hsa-miR-4296, hsa-miR-4311, hsa-miR-4322, hsa-miR-433-5p, hsa-miR-4420, hsa-miR-4425, hsa-miR-4435, hsa-miR-4439, hsa-miR-4441, hsa-miR-4462, hsa-miR-4467, hsa-miR-4480, hsa-miR-4489, hsa-miR-4492, hsa-miR-4498, hsa-miR-449a, hsa-miR-449b-5p, hsa-miR-449c-5p, hsa-miR-450b-5p, hsa-miR-452-5p, hsa-miR-4524a-5p,
hsa-miR-4524b-5p, hsa-miR-4528, hsa-miR-4537, hsa-miR-455-3p, hsa-miR-455-5p, hsa-miR-4656, hsa-miR-4664-5p, hsa-miR-4667-5p, hsa-miR-4671-5p, hsa-miR-4675, hsa-miR-4676-3p, hsa-miR-4676-5p, hsa-miR-4693-3p, hsa-miR-4698, hsa-miR-4699-3p, hsa-miR-4700-5p, hsa-miR-4701-5p, hsa-miR-4708-3p, hsa-miR-4717-5p, hsa-miR-4723-3p, hsa-miR-4725-3p, hsa-miR-4741, hsa-miR-4747-5p, hsa-miR-4752, hsa-miR-4760-5p,
hsa-miR-4763-3p, hsa-miR-4767, hsa-miR-4800-5p, hsa-miR-484, hsa-miR-486-3p, hsa-miR-497-5p, hsa-miR-5001-5p, hsa-miR-5002-3p, hsa-miR-5002-5p, hsa-miR-503-5p, hsa-miR-505-3p, hsa-miR-507, hsa-miR-5100, hsa-miR-5196-5p, hsa-miR-519d-3p, hsa-miR-520g-3p, hsa-miR-520h, hsa-miR-524-3p, hsa-miR-525-3p, hsa-miR-539-5p, hsa-miR-548ac, hsa-miR-548ae-3p, hsa-miR-548ah-3p, hsa-miR-548aj-3p, hsa-miR-548am-3p,
hsa-miR-548ao-3p, hsa-miR-548aq-3p, hsa-miR-548at-3p, hsa-miR-548ay-3p, hsa-miR-548bb-3p, hsa-miR-548d-3p, hsa-miR-548h-3p, hsa-miR-548j-3p, hsa-miR-548l, hsa-miR-548n, hsa-miR-548s, hsa-miR-548x-3p, hsa-miR-548z, hsa-miR-550a-3-5p, hsa-miR-550a-5p, hsa-miR-550b-2-5p, hsa-miR-552-3p, hsa-miR-557, hsa-miR-558, hsa-miR-564, hsa-miR-5701, hsa-miR-575, hsa-miR-584-3p, hsa-miR-588, hsa-miR-590-3p,
hsa-miR-6132, hsa-miR-6134, hsa-miR-616-5p, hsa-miR-627-3p, hsa-miR-646, hsa-miR-6499-3p, hsa-miR-6502-5p, hsa-miR-6505-5p, hsa-miR-6507-3p, hsa-miR-651-3p, hsa-miR-6511a-5p, hsa-miR-6516-5p, hsa-miR-653-3p, hsa-miR-655-3p, hsa-miR-663a, hsa-miR-6722-3p, hsa-miR-6754-5p, hsa-miR-6760-3p, hsa-miR-6769b-3p, hsa-miR-6770-5p, hsa-miR-6780b-5p, hsa-miR-6781-5p, hsa-miR-6787-5p, hsa-miR-6793-5p, hsa-miR-6796-3p,
hsa-miR-6808-5p, hsa-miR-6814-3p, hsa-miR-6816-5p, hsa-miR-6820-5p, hsa-miR-6829-5p, hsa-miR-6833-5p, hsa-miR-6836-5p, hsa-miR-6838-5p, hsa-miR-6847-5p, hsa-miR-6851-5p, hsa-miR-6853-5p, hsa-miR-6872-5p, hsa-miR-6893-5p, hsa-miR-6894-5p, hsa-miR-711, hsa-miR-7111-3p, hsa-miR-7112-5p, hsa-miR-7151-3p, hsa-miR-7154-3p, hsa-miR-7158-3p, hsa-miR-744-5p, hsa-miR-7515, hsa-miR-762, hsa-miR-765, hsa-miR-766-5p,
hsa-miR-7844-5p, hsa-miR-7847-3p, hsa-miR-7854-3p, hsa-miR-8061, hsa-miR-8063, hsa-miR-8089, hsa-miR-892c-3p, hsa-miR-92a-3p, hsa-miR-92b-3p, hsa-miR-93-5p, hsa-miR-936, hsa-miR-940, hsa-miR-943, hsa-miR-9500, hsa-miR-99a-5p
